glycosphingolipid biosynthetic process (GO:0006688)
Drosophila melanogaster, FlyEnrichr library GO Biological Process GeneRIF Predicted zscore

Set type: genes predicted for the term from their co-expression with genes already linked to it

Genes (44):
wnd Indy tud Egfr foxo Apoltp SLC22A Ire1 Lpin ACC dia Esyt2 drpr Nf1 ltl Lapsyn Pkn pyr Plp Dys anchor dally gzl PlexB Pcf11
Dif tsl PGRP-LC modSP wit Wdr62 beta-Spec cnc Itpr speck whd if Lip4 mino IP3K2 rhea mxt PKD eas
